# hypophysis

Organism: Rattus norvegicus
Source: TISSUES (Jensen lab), experiments channel; confidence from 1 to 5
Aspect: BrendaTissueOBO

A small oval endocrine organ that is attached to the infundibulum of the brain, consists of an epithelial anterior lobe joined by an intermediate part to a posterior lobe of nervous origin, and produces various internal secretions directly or indirectly impinging on most basic body functions.

Genes annotated directly: confidence 2, Array (717):
5330417C22Rik, Abcd3, Abhd14b, Abi2, Acat1, Acat2, Acly, Acot7, Acsl1, Acsl3, Acsl4, Add1, Adh4, Aftph, Agrn, Aifm1, Ak4, Akap12, Akap8, Akr1b1, Akt1, Aktip, Alcam, Aldh1a1, Aldh7a1,
Aldoc, Alpl, Amd1, Amfr, Anxa1, Anxa5, Anxa6, Ap2m1, Ap3m2, Apex1, Aph1a, Aplp2, Apoe, App, Aprt, Aqr, Arf4, Arf6, Arl1, Arpc5l, Asnsd1, Atp1a1, Atp2a2, Atp2c1, Atp5f1a,
Atp5f1d, Atp5f1e, Atp5mc1, Atp5mc2, Atp5pd, Atp5po, Atp6ap1, Atp6v0a1, Atp6v1a, Atp6v1c1, Atp6v1f, Atp9a, Auh, Azin1, Bad, Becn1, Bet1l, Bhlhe41, Bin1, Bloc1s2, Bmyc, Bnip3l, Brcc3, Bsg, Btg2,
Btg3, Bud13, Bud31, C17h5orf24, C1qbp, Cabin1, Cacna2d1, Cadps, Calm1, Camk2d, Cand1, Capn2, Capn6, Capza2, Casp2, Cbfb, Ccnd2, Ccnd3, Ccndbp1, Ccng1, Ccnl1, Cct3, Cd48, Cd59b, Cd74,
Cd82, Cd9, Cdc34, Cdc37, Cdc42, Cdc5l, Cdh22, Cdk17, Cdk4, Cdk5rap3, Cdo1, Cds1, Cebpb, Celf1, Cept1, Ces1d, Chchd6, Chga, Chmp1a, Chmp2a, Chordc1, Ciao2b, Ckb, Ckmt1, Clcn3,
Clns1a, Clta, Cltb, Cmtm6, Cnn3, Cnot2, Cnpy2, Cnrip1, Copb1, Copb2, Copz1, Cox5a, Cox7a2l, Cox7b, Cpsf7, Cpt1a, Cr1l, Cript, Crp, Csde1, Csnk2b, Csrp1, Cstb, Ctbp1, Ctdsp1,
Ctsb, Ctsd, Ctsl, Ctss, Cxcl14, Cxxc5, Cyb5a, Cyb5r3, Cyc1, Cycs-ps9, Cyp51, Cyth2, Dars1, Dbp, Dcaf6, Dcn, Ddah1, Ddost, Ddrgk1, Ddt, Ddx39b, Ddx46, Ddx50, Decr1, Dhx9,
Dnaja2, Dnaja4, Dnajb1, Dnajb9, Dnajc5, Dut, Dync1h1, Dync1i1, Dync1i2, Dync1li2, Dynlrb1, Dynlt1, Dzip3, Eaf1, Ece1, Ech1, Edf1, Eif2s1, Eif3b, Eif3m, Eif4a2, Eif4e, Eif4h, Eif5, Eif5b,
Elob, Eloc, Emb, Eno2, Ephx1, Ergic1, Ero1b, Erp29, Errfi1, Etfa, Exoc3, Ezr, Fam216a, Fbxo22, Fbxo38, Fbxw5, Fcgrt, Fdft1, Fdps, Fis1, Fkbp1a, Fkbp2, Fkbp4, Flot1, Flot2,
Fnta, Fryl, Fshb, Furin, G3bp2, G6pd, Gaa, Gabarap, Gadd45a, Gclm, Gde1, Ghrhr, Glg1, Glod4, Glud1, Gnao1, Gnb1, Gnb2, Gng10, Gnptg, Gnrhr, Gns, Gosr1, Got1, Got2,
Gpc3, Gpx1, Gpx4, Grb10, Grb2, Grina, Grn, Grpel1, Gsta1, Gstm1, Gsto1, Gstp1, Gtf2b, Gtf3c1, Gucy1b1, Gyg1, H2az1, Hacd3, Hadha, Hadhb, Hagh, Hdac2, Hdlbp, Hiat1-ps1, Hibadh,
Higd1a, Higd2a, Hivep2, Hmgb1-2, Hmgcs1, Hnrnpa1, Hnrnpd, Hnrnpf, Hnrnpk, Homer1, Hook1, Hprt1, Hsd17b12, Hsd17b4, Hspa9, Hsph1, Huwe1, Hyou1, Idh1, Idh2, Idh3g, Ifitm3, Ifrd1, Ift25, Igf1,
Igfbp2, Igfbp5, Il6r, Ilkap, Impa1, Inpp4a, Insig1, Irf1, Itgb1, Itpr1, Ivd, Kdr, Kif13a, Klf9, Krt18, Krtcap2, Lamp1, Lamp2, Ldha, Ldhb, Lhb, Lims1, Litaf, LOC100360507, LOC100911361,
LOC102546572, LOC102555453, Loxl1, Lrpap1, Lta4h, Lypla1, Maco1, Macroh2a1, Maea, Man2b1, Maoa, Map1lc3a, Map1lc3b, Map2, Map2k1, Map2k2, Mapk14, Mapk3, Mapk8ip2, Mapt, Marchf8, Marcks, Mat2a, Matr3, Me1,
Mfsd6, Mgp, Mgst1, Micos13, Mif, Mmadhc, Mogs, Mphosph8, Mprip, Mrpl13, Mrpl3, Mrps14, Mrps31, Mrps6, Msh2, Msmo1, mt-Nd5, Mt3, Mtfr2, Mycbp2, Myl12a, Myl12b, Naa20, Nae1, Nalcn,
Nap1l1, Nap1l4, Napa, Ncbp2, Nckap1, Ncoa4, Ndrg2, Ndrg4, Ndufa3, Ndufa5, Ndufa6, Ndufa8, Ndufa9, Ndufaf3, Ndufb10, Ndufb11, Ndufb2, Ndufb3, Ndufb5, Ndufb6, Ndufb9, Ndufc1, Ndufs4, Ndufs8, Ndufv2,
Nedd4, Nedd8, Nenf, Nktr, Nme1, Nme2, Nnt, Nolc1, Npepps, Nptx2, Nr1d2, Nr4a1, Nr4a3, Nrcam, Nsfl1c, Nsg1, Nucb1, Nucleolin, Nup153, Nup58, Nup62, Nxf1, Oat, Odc1, Olfm1,
Ormdl3, P4ha1, P4hb, Pafah1b1, Paip1, Park7, Pcmt1, Pcmtd1, Pcna, Pcp4, Pcsk6, Pdap1, Pdcd10, Pdcl, Pdha1, Pdhb, Pdia3, Pdia4, Penk, Pfkm, Pfkp, Pfn1, Pgrmc1, Phax, Phb2,
Pi4ka, Pigr, Pip5k1c, Pitpnb, Pitx2, Pja2, Pkm, Plagl1, Plekha1, Plod3, Plpp1, Plrg1, Pmepa1, Pmpcb, Pnpo, Pnrc1, Pnrc2, Pold3, Polr1d, Polr2f, Polr2g, Polr3k, Pomp, Por, Pou1f1,
Ppial4d, Ppib, Ppm1b, Ppp1ca, Ppp1cc, Ppp2cb, Ppp2r1a, Ppp2r2a, Ppp2r2b, Ppp2r5a, Ppp3ca, Prdx2, Prdx3, Prdx6, Prickle2, Prkaca, Prkar1a, Prkar1b, Prkar2b, Prmt1, Prpsap1, Prpsap2, Psat1, Psma1, Psma3,
Psma4, Psma5, Psma6, Psma7, Psmb1, Psmb2, Psmb3, Psmb6, Psmc1, Psmc2, Psmc5, Psmd11, Psmd2, Psmd4, Psme2, Ptbp3, Ptgds, Ptma, Ptms, Ptn, Ptov1, Ptp4a2, Ptpn1, Ptprf, Ptprn,
Pttg1ip, Pygb, Qdpr, Rab11a, Rab11b, Rab14, Rab28, Rab3b, Rab6a, Rabep1, Rabggtb, Rac1, Raf1, Ralbp1, Rap1b, Rbbp7, Rbp4, Rchy1, Rcn2, Rcn3, Rfx5, Rhob, Rnf130, Rnh1, Rph3al,
Rpl10a, Rpl13, Rpl14, Rpl15, Rpl22, Rpl29, Rplp0, Rpn1, Rpn2, Rps15, Rps25, Rps27l, Rraga, Rsad2, RT1-Da, Rtcb, Ryk, S100a1, S100a10, Sart3, Scfd1, Scg3, Scn7a, Scp2, Sdc4,
Sdcbp, Sdha, Sec31a, Sec62, Serbp1, Serinc3, Serp1, Serpina3c, Serpinb9, Sfpq, Sfxn1, Sfxn3, Sh3kbp1, Sik2, Slc25a1, Slc25a11, Slc25a14, Slc25a17, Slc25a4, Slc25a5, Slc27a1, Slc35b1, Slc37a4, Slc3a2, Smad2,
Smarcb1, Smc1a, Smc4, Snd1, Snrnp70, Snrpn, Snx4, Socs7, Spock2, Spp1, Sqle, Sqstm1, Sri, Srpk2, Srsf11, Srsf5, Ssb, Ssbp1, St6gal1, Stk39, Stmp1, Stxbp1, Suclg1, Sult1a1, Svil,
Synj1, Syp, Syt17, Syt4, Tac1, Taldo1, Tango2, Tars1, Tbc1d23, Tbk1, Tcta, Tecr, Tent4a, Tep1, Tex261, Tf, Thra, Timm29, Timp1, Timp2, Tjp1, Tkt, Tle5, Tmbim6, Tmed10,
Tmem126b, Tmem47, Tmpo, Tmsb4x, Tnk2, Tns3, Tom1l2, Tomm6, Top1, Tor1aip1, Tpd52, Tpm1, Tpm3, Tpp2, Tprg1l, Tra2b, Trappc1, Trappc6b, Trhr, Trim63, Trim8, Tspan3, Tst, Ttc3, Tufm,
Tvp23b, Twf1, Txnip, Txnl1, Txnrd1, Uba52, Ube2b, Ube2i, Ubqln1, Ubr1, Ubr5, Ubxn1, Ufsp2, Ugdh, Uqcc4, Uqcrc2, Use1, Usf1, Uso1, Vamp3, Vat1, Vcp, Vhl, Vmp1, Vps29,
Vps33a, Vps33b, Washc3, Wdfy3, Ybx3, Ylpm1, Ythdc1, Ywhab, Ywhag, Zc3h4, Zfand6, Zfp36l1, Zfp423, Zfp622, Zmym3, Zmym4, Zranb2

Genes annotated directly: confidence 1, Array (1060):
Tatdn2, Ache, Gria1, Pdk2, Chia, Nefm, Atp1a3, Pxn, Wfdc1, Emd, Flnc, Sh3gl3, Ugt1a1, Ggcx, Map1a, Chkb, Alb, Nudc, Hspa4, Cyp4a1, Dhcr7, Smn1, Aif1, Etfdh, Ipo7,
Ces1c, Mpdz, Phb1, Scn9a, Mcpt1l1, Aldh2, Slc12a4, Apod, Dgka, Acadm, Sult2a1, Mrpl50, Ankfy1, Rprd2, Dact2, Ss18, Tubb2b, Stx5, Abracl, Acsl6, Ptprz1, Ralgapa1, Prmt7, Arrb2, Cux1,
Junb, Ube2g1, Kdm3a, Pgap2, Arhgap1, Phrf1, Nek9, Hmgcl, Cast, Ube2q2, Zup1, Psmc3, Pnn, Mt2, Arpp21, Eif4ebp1, Gdi2, Ralgds, Prim2, Csnk1a1, Ap1b1, Alg10, Gstm3-2, Fosl2, Eif2b5,
Ptpn2, Ppp2r3a, Mydgf, Hspb1, Adipor2, Slc2a1, Chrna7, Tuba4a, Nnat, Ube2g2, Ube2a, Samd1, Rb1, Tfpi, Arc, Kcnc2, Eif2s3, Tmem53, Cby1, Ppif, Mrpl44, Apeh, Lmna, Nmt1, Diablo,
Papss1, Htr3a, Mgst3, Ass1, Mta1, Hdhd2, Hsd3b7, Nup54, Scamp2, Nudt4, Rsph1, Klhdc3, Ppp1r21, Cibar1, Serinc5, Grk6, Stard3, Ncam1, Igf2r, Pex6, Nqo1, Zfp148, Cdk13, Dnpep, Slc4a7,
Pcsk2, Aopep, Apoc3, Stx4, Sart1, Sptbn2, Icam1, Csnk1d, Chka, Ndufs7, Pnlip, Hba-a1, Set, Trim32, P3h4, Adap1, Sos1, Ehmt2, C4h2orf68, Wsb2, Sds, Pfkfb1, Guca2b, Or10al7, RT1-M3-1,
Ptgfrn, Pim3, Sipa1l1, Madd, Arl10, Hsd17b8, Slc15a2, Atg16l1, KACB_RAT, Rnf112, Tbce, Cd44, Zfp692, Arfgap2, Ubac2, Arfgap1, Rab3ip, Atosb, Cyba, Hsd17b10, Cadps2, Blmh, Tubb5, Mrpl23, Lztr1,
Anxa4, Cnih2, Rbpms, Crem, Ddx21, Tle1, Camlg, Myadm, Fhip2a, Rictor, Chd6, Cacna1a, Ctbs, S100b, Pet100, Slc12a2, Khdrbs1, Eif2ak3, Adk, Gnrh1, Atp13a1, Eci1, Golga2, Xrn2, Zfp280d,
Abcc1, Ptpro, Nell2, Pcolce, Fkbp3, Plcg1, Ptk2b, Il18, Ap2b1, Cptp, Ppard, Cdk16, Leo1, Lgals3, Ccnd1, Eef2k, Efemp1, Cox6c, Mx2, Psmb9, Gria2, Cp, Pfkl, Ppp6c, Ptk2,
Zfp775, Cd47, Ntf3, Smad4, St13, Mrpl58, Psme4, Mecr, Lman1, Timm10b, Aco1, Tpd52l2, Cacnb3, Golgb1, Tbc1d2b, Slco1a2, Calu, Tcn2, Dgkh, Cryab, Vps4a, Cdk5, Ppp1r9b, Med6, Nefl,
Supt5h, Per2, Prps2, Mark3, Ate1, F1LME6_RAT, Prune2, Gas6, Rev1, Foxn3, Fabp6, Kcnc3, Zfp326, Opa1, Trappc10, Pdlim1, Fstl1, Ppp1r36, Zswim8, Ccdc88c, Plcb4, Gnb5, Phgdh, Pnck, Gorasp1,
Nup107, Ina, Fam162a, Nfix, Agxt, Ptbp1, Nell1, Rbm10, Col5a2, Cpsf3, Cyp27a1, Ppdpf, Speg, Tgfbr3, Nme4, Tmsb15b2, Dgat1, Hps3, Ins2, H2ax, Polr3a, Taf9b, Plec, Lox, Dbn1,
Gstt2, Itgae, Plpp2, mt-Nd6, Vps45, Cdipt, Pygm, Nkapd1, C1r, Pfkfb2, Crip2, St8sia3, Zfp354a, Snn, Rragb, Pcm1, Kcnh3, Ugcg, Pmpca, Krt8, Dglucy, Gstm2, Dkc1, Tpm4, Crmp1,
Prkcz, Pcmtd2, Coq3, Lxn, Stat2, Yif1a, Nup210, Tln1, Mlst8, Tmem205, Amigo1, Zfp706, Gdi1, Snap25, Fam32a, C1qb, Dnmt1, Ppip5k2, Il4r, Rab3c, S100g, Srd5a1, Patj, Drd3, Usp37,
C7h8orf33, Atp1a2, Mapk9, Pias3, Lipa, Bpnt1, Eif3d, Champ1, Asah1, Klhl22, Crppa, Med13l, Tgfb3, Plp1, Acadl, Cpt1b, Cnp, Irgq, Mcrs1, Dnm1, Csrp2, Kcnd3, Zfp106, Hspb6, Slc13a2,
Gnpat, Fyn, Dnaja3, Plekha8, Dock9, Snrpb, Akip1, Ap2a2, Il12b, Jag2, Pi4kb, Kcnk3, Hk1, Mapkapk3, Mxi1, Rabif, Pcbp4, Sort1, Pcbd1, Fance, Nrdc, Cbx5, Rab5b, Chn2, Apob,
Plaat3, Prdm2, Nfib, Scaf4, Apc, Crot, Sod2, Csnk2a1, Tpst2, Slc1a3, Pom121, Ptpn23, Col11a1, Anapc16, Fer, Gls2, Acaa2, Slc7a5, Alox15, Slc25a10, Znrf1, Gpalpp1, Dpm2, Atp2b1, Prkce,
Trap1, Itga7, Sstr2, Ppp5c, Padi2, Unc50, Ruvbl1, Mtarc2, Aldh3a2, Acvr2b, Mbtps2, Nefh, Lama3, Enpp2, Tnfsf13, C5h1orf210, Mfsd12, Cyp2d4, Ybx1-ps3, Sys1, Bacc1, Casp3, Fra10ac1, Nfkb1, Tbp,
Clpb, Slc12a7, Hmgb2, Ap2s1, Ginm1, Wdr74, C8h15orf61, Ak1, Dlst, Edem3, Cuta, Nfyb, C19h19orf53, Dis3l2, Aebp1, Igbp1, Eif2b1, Celsr3, Pcyt2, Mtmr10, Oxr1, Slc7a1, Gipc1, Pdlim3, Gpr176,
Endod1, Tagln3, Nectin1, Eno3, Ghrh, Vegfa, Pex14, Prkcd, Pkia, Rala, Cipc, Zfp426, Pelo, Aagab, Gabrd, Nfyc, Col3a1, Nos3, Cabp1, Pcca, Ptpn3, Rab38, Dctn1, Elp4-ps1, Prkcb,
Txn2, Iqgap2, Lhcgr, Cox4i2, Pde2a, Nr4a2, Mrpl11, Myo1e, Bcl2l1, Col4a5, Dusp6, Fasn, Lpl, Minpp1, Rab11fip5, Reep2, Pak1, Mdfic, Gamt, Pde4b, Sptlc1, Plaa, Nup98, Slc8a1, Ahnak,
Arl4a, Pias2, Bckdha, Stx8, Ppil3, Grin1, Hnf1a, Ercc1, Agtr1a, Dtd2, Stk38, Atp2b2, Snrpd3, Chst10, Ggh, Nup88, Pea15, Ank3, Scn3a, Grip2, Alas1, Mybbp1a, Ocln, Fut1, Apmap,
Hmga1, Mms19, Lep, Gpr161, Ttc8, Tmem183a, Crygd, Fntb, Sin3b, Nol3, Tcf4, Mims1, Brap, Cdc123, Kcnj11, Plcl1, Psmc4, Dhx36, Phf3, Hgs, Atrn, Tubb4b, Gls, Rfc1, Mrpl45,
Gak, Pitpna, Slc30a4, Fbxo2, Rab7a, Eif2b3, Tmsb10, Mrpl52, Bcat1, RT1-S3, Trim3, Ciao1, Abcc8, Nat1, Dab2, Cops8, Stambp, Mllt10, Plod2, Sh2b1, Kctd13, Ralb, Slc25a20, Plpp3, Camk2b,
Smc3, Myl9, Eif2ak2, Cd1d1, Tcf3, Slc4a4, Adam17, Helz, Asns, Gon7, Ugt2b, ENSRNOP00000051312, Scamp1, Adgrl1, Gsta4, Pld1, Ptpra, Fxyd1, Cnksr2, Eif2b4, Tesc, Ppm1a, Sts, Ica1, Dpy19l1,
Scarb1, Cat, Map3k12, Kxd1, Tmem69, Cyp7b1, Nipal2, Wdfy1, Dgcr6, Hmgcs2, Stk24, Mfng, Rxrg, Smim12, Dgkz, Rfc4, Gphn, Dnm2, Mras, Cgrrf1, Tspo, Id3, Cnr1, Taf6, Aldh1a7,
Ap3m1, Kars1, Capza1, Sftpb, Sdhaf2, Grin2c, Ino80e, Slc25a30, Dbi, Cacna1d, Pc, Lysmd4, Add3, Mthfd1, Pten, Arl6ip6, Ssbp2, Guk1, Igfbp6, Npy, Fgfr1, LOC103690022, Tmem214, Cacnb2, Vdac1,
Tlcd5, Map1b, Idi1, Map2k5, Spast, Sema6b, Sorbs2, Zftraf1, Cluh, Pxmp2, Plin2, Akap11, Rhoxf5, Zmat3, Snf8, Bgn, Pmp22, Gsk3b, Ppp1r12a, Fggy, Gabbr1, Ednrb, Fah, Tshr, Sirt7,
Rab4b, Rpap2, Dlgap4, Fgf9, Hs6st1, Mtmr7, Lgals1, Scfd2, P2rx2, Ccne1, Sprr1a, Papola, Ift46, Deaf1, Fbxo21, Mcm6, Glmn, Cxcr4, Map6, Kras, Tp53, Cacna1c, Mpv17l, Anapc4, Sv2a,
Gpd2, Skic8, Selenow-2, Skic2, Hmbs, Myt1l, Foxk2, Arl3, Tmem218, Slc4a2, Atp6v1b2, Rnmt, Jtb, Id2, Col1a1, Pcsk1, B4galt6, Mapk6, Cpd, Rbck1, Strn4, Zfp386, Med1, Cpt2, Paxx,
Lamb2, Cdh2, Abcb6, Faah, Mrpl24, Vezf1, Kiaa0930, Ptprc, Tmem59, Nr3c1-2, Ankib1, Phactr4, Igf1r, Adprh, Ca2, Ccdc124, Pde4a, Mdm2, Hikeshi, Psmd13, Parp2, Snap23, Gng8, Acsl5, Gria3,
Pin1, Maf, RT1-Ba, Pdp1, Tubgcp4, Bicd2, Plekho1, Cited2, Csad, Dnm1l, Rabgap1l, Man2c1, Rhoa, Arf5, Rps6kb1, Mtrf1l, Acox1, Pth1r, Tmtc3, Gfm1, F2r, Slc6a6, Rara, Gpam, Syt5,
Adcy6, Art2b, Nr2f1, Uqcc2, Plat, Dyrk1a, Taf10, Eftud2, Mtdh, Cyb5b, Bpifa2f, Cx3cl1, Eed, Sh2b3, Ric8a, Pnoc, Vcf1, Arf3, Vim, Pkn1, Ptpmt1, Ephx2, Stx1a, Gse1, Nras,
Ttr, Cavin3, Cpq, Zfp180, Slc35a1, Kctd20, Bdnf, Rilpl2, Arf1, Agtpbp1, Git1, Rapgef4, Ormdl2, Hax1, Apbb1, Slc5a6, Evl, Samd4b, Nfkbia, Stx12, Kyat1, Dlat, Akap1, Tnrc6b, Nfe2l2,
Gucy1a1, Camk1, Polb, Sirt2, Dnaaf9, Dpp3, Tgoln2, Zbtb38, Igf2, Rad23a, Ndrg3, Ppp1r1a, Ppt1, Svop, Lig4, Ppa2, Tagln, Agtr1b, Vamp2, Hmgcr, Rab33b, Plcb1, Acadvl, Ahcy, Slc11a2,
Wbp4, Lin7a, Cpsf2, Gnmt, Aimp2, Xpnpep1, Nr3c2, Fam135a, Sdc2, Dclk1, Limk2, Ltbp1, Lss, Rgcc, Npr2, Hsd11b1, Pip4k2c, Eef1a2, Xtbd1, Gnaz, Asb1, Zfp580, Lemd2, Fmc1, Calb1,
Bag6, Nrg1, Crispld2, Drd2, Timm17a, Tcp11l2, Mag, Ptprm, Sirpa, Chn1, Ppp1r10, Nfia, Hras, Kcna5, Ppp2ca, Safb, Fdx1, Copz2, Scaf8, Adissp, Ctps2, Cnnm4, Adgrl2, Fuca1, Mrps11,
Ctsc, Irf3, Phldb1, Iqsec1, Bcar1, Nek7, Gsk3a, Ptpn6, Gps1, Stip1, Med4, Nf1, Naa15, Nubpl, Klf10, Septin8, Adcy2, Col1a2, Wiz, Slc6a8, Lum, Arfrp1, Akr7a2, Nop58, Pcsk7,
Ube2j2, Boc, Slc16a1, Oxnad1, Ctsh, Spire1, Ide, Dapk3, Pip4p1, Slc6a17, Cpsf4, Hsf1, Pacs1, Arpc1b, Hmox2, Wee1, Araf, Rnaseh2a, Xrcc5, C9h2orf69, Coxfa4l2, Rpa3, Pigf, Hspa13, Hnf4a,
Sptan1, Imp3, Stk25, Krt10, M0R6H0_RAT, Ndn, Kif3c, Maob, Mfge8, Slc41a2, Plekhm2, Eid1, Kpnb1, Jup, Actc1, Klc1, Ppid, Sgk1, Exoc2, Fn3k, Pggt1b, Echs1, Glra1, Fhip2b, Lrrc59,
Fn1, Cops7a, Calml4, Dpf1, Prlr, Magt1, Sparcl1, Gtf2f2, Ptgs1, Vcam1, Fez1, Cdc42ep3, Zfp36, C1s, Acy1, Arpc4, Mtor, C7h22orf23, Pafah1b2, Sord, Mgat1, Spry1, Phf20, Ppt2, Camkk1,
Nog, Atp1b2, Nphp1, Dhfr, Hbp1, Anapc5, Mapk8ip1, Pfdn2, Epcam, Hgf, Dusp1, Sumo1, Ing4, Parp1, Ptgir, Itpr3, Myh3, Fos, Pdpk1, Elavl4, Dcakd, Gstk1, Bckdhb, Asl, Ddit3,
Slc25a23, Dlg1, Jun, Ghr, Nrp1, Wbp11-2, Chd2, Dpyd, Spr, Pex2

Genes annotated directly: confidence 0, Array (927):
A0A0G2K8X5_RAT, A2m, Aadat, Aatk, Abat, Abcc9, Abhd13, Ackr5, Acot2, Acp2, Acp3, Acsm3, Actn2, Actr2, Acvr1c, Acvr2a, Adar, Adcyap1, Adcyap1r1, Adgrl3, Adra2a, Afdn, Afp, Aggf1, Agt,
Agtr2, Ahr, Ahsg, Ak3, Akirin2, Akr1c14, Akr1c3l1, Akr1d1, Alad, Aldh3a1, Aldob, Amacr, Ambp, Amelx, Amhr2, Ampd1, Ampd3, Anapc15, Ankrd24, Anp32a, Anpep, Anxa3, Anxa7, Ap1s1, Ap1s3,
Ap4s1, Apbb3, Apol3l1, Arf2, Arhgap25, Arhgef4, Arhgef7, Arih2, Arl2, Arl5a, Arl6ip4, Armc6, Arnt, Arr3, Arrdc1, Asgr1, Asic2, Asmt, Atf2, Atg13, Atic, Atp12a, Atp2a3, Atp2b3, Atp2b4,
Atp4a, Atrx-2, Atxn3, Avp, Avpr2, Azgp1, B3galt5, B4galt1, Bcl2, Bcl2l11, Bcl2l2, Bdh1, Begain, Bend3, Bet1, Bhlha15, Bid, Blvra, Bmal1, Bmp3, Bmp6, Bmp7, Bok, Bpifa2, Btd,
C1qc, C2cd4b, C3, C4bpb, C8b, Ca4, Cacna1b, Cacna1s, Calca, Camk2g, Camk2n1, Camk4, Camkv, Cap1, Capn3, Capn8, Casp1, Cav3, Cbfa2t2, Cblif, Ccdc117, Ccdc141, Cckar, Cckbr, Ccl11,
Ccl2, Ccnb1, Ccnc, Cd200, Cd38, Cd3g, Cd5, Cd52, Cd53, Cd79b, Cd86, Cdc25b, Cdc42bpa, Cdc42bpb, Cdh17, Cdh8, Cdk18, Cdk7, Cdkn1a, Cebpd, Celf2, Cenatac, Cep104, Cep95, Cfp,
Cgm4, Cgref1, Chdh, Chp1, Chrm1, Chrm2, Chrm3, Chrm5, Chrna4, Chrnb4, Cit, Clba1, Clcn5, Cldn3, Cldn7, Clip2, Clk3, Cmc2, Cmss1, Cnga1, Cnga3, Cngb1, Cnksr3, Cnppd1, Cntn1,
Cntn4, Cntnap1, Col2a1, Col8a1, Comt, Coro1a, Cox6a2, Cox8b, Cpa2, Cpa3, Cpg1, Cplx1, Cplx2, Cps1, Cpz, Crcp, Creg1, Crhbp, Crhr1, Crlf2, Cryba1, Csap1, Csdc2, Csn3, Csnk1g2,
Cspg5, Cspp1, Cst8, Cth, Ctla4, Ctsk, Ctxn1, Cul2, Cwc25, Cwf19l2, Cyfip2, Cyp17a1, Cyp1a2, Cyp1b1, Cyp24a1, Cyp26b1, Cyp2b3, Cyp2c11, Cyp2c13, Cyp2c23, Cyp2c6, Cyp2e1, Cyp2g1, Cyp4a8, Cyp4f6,
Cyp7a1, Dbnl, Dcaf7, Ddr2, Ddx39a, Defb1, Dennd3, Dgkg, Dhrs7b, Dlg2, Dlg4, Dlgap1, Dmac2, Dnajb5, Dnase1, Dock8, Dpep1, Dpp4, Dpys, Dpysl2, Dspp, Dus1l, E2f5, Efna1, Egln3,
Egr2, Egr4, Ehd4, Eif2b2, Eif2d, Eif4e2, Emc8, Ensa, Entpd2, Epb41, Epb41l4b, Erbb3, Erbb4, Ercc8, Erlec1, Esm1, Espn, Esrra, Ets1, Eva1a, Evi5, Exoc6, Exoc7, Exosc9, F10,
F1LVL9_RAT, F1LW26_RAT, F1M7Z6_RAT, Fabp7, Fam219b, Fam241b, Farsa, Fas, Fbxo30, Fcer1a, Fcgr2a, Fdxr, Fen1, Fga, Fgb, Fgfbp3, Fgfr2, Fgg, Fhl2, Fkbp1b, Fmo1, Fmod, Folh1, Frmd5, Frmd6,
Fshr, Fut2, Fzd1, G0s2, Gabbr2, Gabra1, Gabra2, Gabra4, Gabra5, Gabrb1, Gabrb2, Gabre, Gabrg2, Gal, Galt, Gap43, Gas7, Gbp2, Gch1, Gchfr, Gcn1, Gfap, Gfer, Gfra1, Gfra2,
Ggt1, Ghsr, Gip, Gja5, Gk, Glp1r, Gmpr, Gna12, Gne, Gng7, Gosr2, Gpatch2, Gpc1, Gpc2, Gpc6, Gpr12, Gpr15lg, Gramd4, Gria4, Grik2, Grik4, Grin2a, Grin3a, Grk2, Grm2,
Grm7, Grpca, Gskip, Gsr, Gss, Gsta3, Gstt1, Gulp1, Gusb, Gzmbl2, Hacl1, Hal, Hand2, Hbe2, Heatr5a, Hes1, Hfe, Hic2, Hif1a, Hipk3, Hist1h2af, Hivep1, Hk2, Hmgxb4, Hnmt,
Hoga1, Homer2, Hpca, Hpcal1, Hpcal4, Hpd, Hsd3b5, Hspa1b, Hspa2, Htr2a, Htr2c, Htr4, Htr7, Htt, Hyal2, Id1, Ifitm10, Ifnar1, Ifngr1, Igfals, Igfbp3, Igll1, Igsf6, Il10, Il13,
Il15, Il1a, Il1b, Il1r1, Il1rap, Il33, Il4, Il6, Il6st, Inf2, Inhba, Insrr, Ints13, Ireb2, Irf7, Irs2, Isl1, Isoc2b, Itgb7, Itpka, Jag1, Jak1, Jak2, Kalrn, Kank2,
Kat5, Kbtbd12, Kbtbd3, Kcna1, Kcna2, Kcna4, Kcnab2, Kcnc1, Kcnh2, Kcnh8, Kcnj1, Kcnj14, Kcnj15, Kcnj16, Kcnj3, Kcnj4, Kcnj5, Kcnk1, Kcnma1, Kcnmb1, Kcnn2, Kcnq3, Kiaa0040, Kifc3, Kit,
Kitlg, Klf4, Klf6, Klhl41, Klk1c10, Klrb1a, L1cam, Lama1, Laptm4a, Lbh, Lbr, Lck, Lcorl, Ldb3, Lenep, Lepr, Lgals3bp, Lgals9, Lgr4, Lhx2, Limk1, Lin7c, Lmnb1, LOC102555086, LOC103689933,
Lpar1, Lrch4, Lrfn4, Lrp2, Lrp3, Lsamp, Lta, Ly6c, Ly86, Lyn, Lyve1, Lzts1, M0RCC9_RAT, Mal, Man1a1, Man2a1, Manea, Map2k6, Map4k1, Map4k4, Mapk1, Mapk12, Mapkapk2, Mapre1, Max,
Maz, Mbl1, Mcm5, Med25, Mep1a, Met, Metrnl, Mgat2, Mgll, Mgmt, Mgst2, Mios, Mipep, Mkrn2, Mlh1, Mllt3, Mme, Mmp11, Mobp, Mpst, Mpzl1, Mrpl38, Mrpl40, Mrto4, Ms4a2,
Msn, Msx1, Mtfr1, Mtpn, Muc2, Mvk, Mvp, Mxd4, Mybpc1, Mybph, Myc, Mycn, Myh11, Myh6, Myh7, Myh9, Myl1, Myl2, Myl7, Mylk2, Myo5b, Myog, Myrf, Naa16, Nat2,
Nbl1, Ncaph2, Ncdn, Ncs1, Ndufs1, Neo1, Nexn, Nfasc, Ngfr, Ninj1, Nipbl, Nkiras2, Nlrp6, Nme6, Nmu, Nos1, Nos1ap, Nos2, Notch1, Nppa, Nppc, Npr1, Nptn, Nptx1, Nr0b2,
Nr1d1, Nr1h2, Nr2f6, Nrbp1, Nrgn, Nrxn2, Nsdhl, Nsf, Ntm, Nup50, Nvl, Nxt1, Ogt, Ola1, Olr1, Olr59, Oprm1, Or4c52, Osbpl2, Otc, Oxt, P22k15, P2rx3, P2rx4, P2ry12,
Pacsin2, Pah, Pak3, Palm2akap2, Pank2, Papss2, Paqr3, Pard3, Pax4, Pbsn, Pcdhb12, Pcsk5, Pctp, Pdcd2, Pde1b, Pde3b, Pde4d, Pde6d, Pdgfa, Pdgfra, Pdhx, Pdlim5, Pdp2, Pdpn, Pdyn,
Pdzd11, Pdzd4, Pex11a, Pfkfb3, Pgr, Phaf1, Phf12, Phkg1, Picalm, Pigl, Pik3cd, Pik3ip1, Pik3r1, Pik3r2, Pisd, Pkib, Pla1a, Pla2g5, Pla2g6, Plau, Plcb3, Plcd4, Pld2, Pllp, Plscr3,
Polr2a, Pon1, Ppat, Ppig, Ppox, Ppp1r13l, Ppp1r15a, Ppp1r16b, Ppp1r2, Ppp1r9a, Ppp2r2c, Ppp3cb, Ppp3r1, Prim1, Prkaa2, Prkab1, Prkch, Prl8a4, Prl8a7, Prodh2, Prpmp5, Prr13, Prss8, Psen2, Psip1,
Psmd10, Ptger3, Ptgfr, Ptgr1, Ptgs2, Ptpn11, Ptpn21, Ptpre, Ptprj, Ptprr, Pts, Purb, Pvalb, Pygl, Pzp2, Rab12, Rab13, Rab3a, Rab4a, Rab8a, Rab8b, Rabep2, Rabggta, Rad18, Ranbp3,
Rapgef3, Rasa1, Rasa2, Rasgrf1, Rasgrp1, Rasl11a, Rasl11b, Rassf2, Rassf5, Rbfox2, Rbl2, Rbmx, Rbp1, Reg1a, Renbp, Ret, Rfk, Rgn, Rgs14, Rgs19, Rgs4, Rgs8, Rhno1, Rhoc, Rida,
Rims1, Ripk3, Rnase3, Rnf157, Rnf4, Rnpep, Rock1, Rom1, Rpl30, Rpp21, S100a4, S1pr1, Sack1f, Scaf1, Scarb2, Scd, Scgb1d2, Scgb1d4, Schip1, Scly, Scn1b, Scn4a, Scn8a, Sdc1, Sdc3,
Sec22a, Semg1, Serpina1, Serpine2, Serpinh1, Serpini2, Sgta, Sh3gl2, Shank1, Shank2, Shc2, Si, Sigmar1, Slbp, Slc10a2, Slc12a1, Slc12a5, Slc13a3, Slc14a1, Slc14a2, Slc15a1, Slc15a4, Slc16a7, Slc17a1, Slc19a1,
Slc1a1, Slc1a2, Slc1a6, Slc20a2, Slc22a1, Slc22a3, Slc23a3, Slc24a2, Slc25a26, Slc27a2, Slc28a2, Slc2a2, Slc2a4, Slc2a5, Slc30a2, Slc34a1, Slc3a1, Slc4a1, Slc4a3, Slc6a1, Slc6a12, Slc6a15, Slc6a3, Slc6a5, Slc6a9,
Slc7a3, Slc9a1, Slc9a2, Slco2a1, Slfn2, Slfn5, Slk, Smad1, Smarca4, Smc5, Smcp, Snap29, Snap91, Sod3, Sostdc1, Sox13, Sp4, Spa17, Spam1, Spon1, Spop, Spp2, Srd5a3, Srgn, Ssrp1,
Sstr4, St3gal2, St3gal5, St6galnac3, Stat1, Stat5a, Stmn4, Stx1b, Stx7, Stxbp5, Sult1c3, Suox, Supv3l1, Svbp, Sycn, Syk, Syn2, Syngr1, Syngr2, Syt11, Tacr3, Tcf12, Tcf21, Tef, Tfrc,
Tg, Tgfbr2, Tgm4, Thbs4, Thop1, Thrsp, Tjp2, Tle4, Tmem101, Tmem120a, Tmem237, Tmem255b, Tmod2, Tmt1b, Tnc, Tnfrsf21, Tnni3, Tnr, Tns1, Tns2, Togaram1, Top2a, Tpbpa, Tpm2, Tpo,
Traf3ip2, Trappc14, Trappc3, Trh, Trib3, Trip10, Trpc1, Tsc2, Tspan17, Tubg1, Tulp1, Txnl4b, Txnrd2, Tyro3, Ube2e3, Ubtf, Uck2, Ucp3, Ugt2b35, Ulk2, Unc119, Uox, Urgcp, Urod, Usp19,
Vamp1, Vav2, Vegfb, Vgf, Vipr1, Vom1r97, Vom2r53, Vps26a, Vps39, Vwf, Wasl, Wdpcp, Wdr31, Wdr35, Wipf3, Wrap73, Wt1, Xylt2, Yipf3, Ykt6, Zc3hc1, Zcchc8, Zdhhc5, Zeb1, Zfp111,
Zfp697, Zhx2

Genes annotated directly: confidence 3, Array (173):
Prl, Cox6a1, Atp5f1b, Psmd1, mt-Nd1, Sec11a, Slc25a3, Sem1, Psap, Glul, Rpl32, Hnrnpa2b1, Rpl11, Rplp2, Cnbp, Ywhaq, Uchl1, Pebp1, Ucp2, Cd63, Rpl26, Dlk1, Rheb, Cltc, Resp18,
Rpl27a, Elovl5, Rtn1, Rpsa, Dnaja1, Tuba1a, Ssr3, ENSRNOP00000040703, Hsp90b1, Pomc, Gnai2, Rpl7a-2, Hbb-b1, Ywhaz, Uqcrfs1, Rps5, Rps11, Oaz2, Rabac1, Rpl4, mt-Co1, Mpc1, Psma2, Eno1, Atp5pf,
Rpl5, Atp6v0c, Cpe, Calr, Hba-a2, Npm1, Ddx3x, Tsc22d1, Cga, Naca, Psmb4, Pgk1, Itm2b, Eef1a1, Stmn1, Bex3, Anxa2, Srsf2, Dtd1, Rps13, Dad1, Ndufb8, Tmed2, Cox8a, Morf4l2,
Rps7, Rpl24, Rpl36, Rps23, Rpl23a, Chgb, Atp5if1, Rab10, Rpl23, Gapdh, Canx, Rpl35, Gnas, mt-Nd4, Akr1a1, Rpl18a, Egr1, Tshb, Ssr4, B2m, LOC100910336, mt-Co2, Coxfa4, Cd81, Atp1b3,
Rpl18, Rpl17-2, Pam, Mdh2, Rpl27, Rpl3, Churc1, Rpl6-ps1, Rps4x, Actb, Oaz1, Gh1, Rack1-2, Pgam1, Rps16, Psme1, mt-Cytb, Aldoa, Ywhae, Cd24, Ppp1cb, Rps3, Eef1g, Hnrnpu, Rpl37l1,
Prkacb, Rpl19, Pdia6, Ywhah, Rps3a, Rpl31, Spint2, mt-Nd2, Atp6v1d, Rpl8, Ndufc2, Mrfap1, Hspd1, Rps18, Mthfr, Mdh1, LOC687780-2, Clu, Gnl3, Sec61b, Rps6, Btg1, Gabarapl2, Prdx1, Rps8,
Hspa5, Thy1, Ptprs, Sod1, Scg2, Cox4i1, Eif4g2, Rps2, Eef2, Rpl13a, Sub1, Tomm20, Scg5, Sparc, Atp1b1, Hsp90ab1, Mtch2, Prnp, Psmb5, Rpl9, Cox5b, Hspe1, Cst3

Identifier: BTO:0001073
Parent terms: is a endocrine gland; part of cerebellum
